GO term: membrane coat
Species: Dictyostelium discoideum
Database: Gene Ontology annotations
Description: Any of several different proteinaceous coats that can associate with membranes. Membrane coats include those formed by clathrin plus an adaptor complex, the COPI and COPII complexes, and possibly others. They are found associated with membranes on many vesicles as well as other membrane features such as pits and perhaps tubules.
Identifier: GO:0030117
Parent terms: is a membrane protein complex; part of cytoplasm; part of coated membrane
Child terms with annotated genes: clathrin coat (21); AP-type membrane coat adaptor complex (24); vesicle coat (37)
Aspect: cellular component
Evidence codes: IEA electronic annotation

Genes annotated directly: part of, IEA (13):
ap1b1, ap1g1, ap2a1-1, ap2a1-2, ap3b-1, ap3b-2, ap3d1, ap4b1, ap4e1, copA, copB, copB2, copG

Further genes annotated to more specific terms (38):
ap1s2, ap2s1, ap3s1, apm3, copZ1, apm4, DDB_G0286735, sec24l, DDB_G0293988, DDB_G0285113, epnA, ap1s1, DDB_G0270238, DDB_G0270428, clc, sarB, apm1, hipA, DDB_G0281235, sec24, sec13, chcA, DDB_G0268702, clmA, copE,
DDB_G0287325, DDB_G0293086, cpras1, tstD, DDB_G0292396, DDB_G0271044, apm2, DDB_G0282421, sarA, sec31, DDB_G0289571, DDB_G0282209, sec23
